Organism: Homo sapiens
Source: Enrichr library GeneSigDB
Set type: gene signatures transcribed from tables of published papers
Resource: https://pubmed.ncbi.nlm.nih.gov/22110038/

Genes (15):
AP000843.2 CD24P4 CDH1 CFB ELF3 FGF18 GALNT3 HOXB2 LYPD1 NAPSA PAX8 RAMP3 SLPI STK4 TSPAN1

Gene set: 16969345-Table2Malignant
Study: PMID:16969345
